Organism: Caenorhabditis elegans
Source: WormEnrichr library GO Biological Process AutoRIF Predicted zscore
Set type: genes predicted for the term from their co-expression with genes already linked to it

Genes (199):
abts-3 acr-12 acr-2 acy-2 aexr-3 amt-3 apt-9 arcp-1 B0222.1 bug-1 C03H5.6 C26D10.6 C34B4.3 cab-1 cah-2 cal-4 capa-1 cdka-1 cdkl-1 cha-1 che-12 cho-1 cka-2 ckr-2 clh-2
cmk-1 cpna-5 daf-37 daf-7 degt-1 dgk-5 DH11.5 dmsr-1 dmsr-8 dop-2 dop-5 drn-1 egl-21 exp-2 F02C12.2 F10E7.9 F15A4.5 F20A1.4 F20D6.8 F21D12.3 F28E10.1 F43C9.2 F44G4.7 F54G2.1 F57C7.4
flp-1 flp-12 flp-14 flp-15 flp-19 flp-9 frm-8 frpr-2 frpr-9 gar-2 gbb-2 gcy-32 gcy-8 glb-24 glc-3 glr-1 glr-5 gpr-158 H10D18.1 ida-1 ift-139 ilcr-1 inpp-1 ins-3 jip-1
jnk-1 K02F2.5 K05F1.6 K09E4.4 kcnl-1 kcnl-3 kin-1 klp-13 kvs-1 kvs-2 kvs-3 lgc-38 lgc-39 lgc-4 lgc-56 lgc-57 lgc-58 lge-1 lim-4 lite-1 lron-4 lron-5 lron-6 madd-4 marc-5
mec-1 mec-18 mec-7 mec-9 mfsd-6 mps-1 nca-2 ncx-4 nep-11 nhr-158 nlp-13 nlp-14 nlp-18 nlp-21 nlp-50 nlp-80 nlp-99 npr-16 npr-18 npr-2 npr-27 npr-29 npr-7 nrx-1 nssp-70
oig-5 osm-10 pde-1 pde-4 pdf-1 pdfr-1 pgal-1 pghm-1 plc-1 prhg-1 qui-1 R02D5.6 R02F11.2 R13H7.2 rbf-1 rga-6 rgs-3 sbt-1 scd-2 seb-3 ser-2 shk-1 shl-1 shw-1 sipa-1
slo-2 snet-1 snn-1 snt-4 sol-1 sphr-1 srsy-2 ssr-2 syd-1 T06G6.3 T09B9.3 T12A7.2 T27A10.2 T28D6.5 tag-180 tbc-18 tbc-8 tig-2 tmem-132 trk-1 twk-17 twk-43 tyra-3 unc-10 unc-104
unc-13 unc-14 unc-18 unc-2 unc-25 unc-36 unc-41 unc-46 unc-58 unc-77 unc-79 unc-80 unc-9 VM106R.1 W02C12.2 W05F2.7 xbx-9 Y106G6G.2 Y73F8A.5 Y9C2UA.1 ZC443.4 ZC581.9 ZK54.3 znf-474

Set: cGMP-mediated signaling (GO:0019934)
